Organism: Gallus gallus
Source: Gene Ontology annotations
Aspect: biological process
Evidence codes: IEA electronic annotation

Genes annotated directly: involved in, IEA (14):
- A0A8V0XGA7
- AARS1 (alanyl-tRNA synthetase 1)
- AARS2 (alanyl-tRNA synthetase 2, mitochondrial)
- AARSD1 (alanyl-tRNA synthetase domain containing 1)
- DARS2 (aspartyl-tRNA synthetase 2, mitochondrial)
- EARS2 (glutamyl-tRNA synthetase 2, mitochondrial)
- EPRS (glutamyl-prolyl-tRNA synthetase)
- FARS2 (phenylalanyl-tRNA synthetase 2, mitochondrial)
- FARSA (phenylalanyl-tRNA synthetase alpha subunit)
- QARS (glutaminyl-tRNA synthetase)
- TARS (threonyl-tRNA synthetase)
- TARS2 (threonyl-tRNA synthetase 2, mitochondrial (putative))
- TARSL2 (threonyl-tRNA synthetase like 2)
- YARS2 (tyrosyl-tRNA synthetase 2)

Further genes annotated to more specific terms (29):
- QRSL1 (glutaminyl-tRNA amidotransferase subunit QRSL1)
- CARS (cysteinyl-tRNA synthetase)
- HARS2 (histidyl-tRNA synthetase 2, mitochondrial)
- FARSB (phenylalanyl-tRNA synthetase beta subunit)
- WARS (tryptophanyl-tRNA synthetase)
- LOC101750690 (tryptophan--tRNA ligase, mitochondrial-like)
- F1P137
- NARS2 (asparaginyl-tRNA synthetase 2, mitochondrial (putative))
- RARS2 (arginyl-tRNA synthetase 2, mitochondrial)
- HARS1 (histidyl-tRNA synthetase 1)
- A0A8V1AAU9
- CHST4 (carbohydrate sulfotransferase 4)
- GATC (glutamyl-tRNA amidotransferase subunit C)
- DARS (aspartyl-tRNA synthetase)
- GATB (glutamyl-tRNA amidotransferase subunit B)
- LARS2 (leucyl-tRNA synthetase 2, mitochondrial)
- IARS2 (isoleucyl-tRNA synthetase 2, mitochondrial)
- RARS (arginyl-tRNA synthetase)
- IARS (isoleucyl-tRNA synthetase)
- SARS1 (seryl-tRNA synthetase 1)
- LOC107049913
- SARS2 (seryl-tRNA synthetase 2, mitochondrial)
- NARS (asparaginyl-tRNA synthetase)
- LARS (leucyl-tRNA synthetase)
- DALRD3 (DALR anticodon binding domain containing 3)
- TTC4 (tetratricopeptide repeat domain 4)
- YARS (tyrosyl-tRNA synthetase)
- CARS2 (cysteinyl-tRNA synthetase 2, mitochondrial (putative))
- LRRC47 (leucine rich repeat containing 47)

GO term: tRNA aminoacylation
The chemical reactions and pathways by which the various amino acids become bonded to their corresponding tRNAs. The most common route for synthesis of aminoacyl tRNA is by the formation of an ester bond between the 3'-hydroxyl group of the most 3' adenosine of the tRNA and the alpha carboxylic acid group of an amino acid, usually catalyzed by the cognate aminoacyl-tRNA ligase. A given aminoacyl-tRNA ligase aminoacylates all species of an isoaccepting group of tRNA molecules.
Identifier: GO:0043039
Synonyms: aminoacyl-tRNA biosynthesis; aminoacyl-tRNA biosynthetic process; tRNA charging
Parent terms: is a tRNA metabolic process; is a amino acid activation
Child terms with annotated genes: tRNA aminoacylation for protein translation (40); glutaminyl-tRNAGln biosynthesis via transamidation (3)
